Disease: autosomal recessive intellectual developmental disorder 63
Species: Mus musculus
Database: Alliance of Genome Resources disease annotations
Description: An autosomal recessive intellectual developmental disorder that has material basis in homozygous mutation in the CAMK2A gene on chromosome 5q32.
Identifier: DOID:0081224
Synonyms: INTELLECTUAL DISABILITY, AUTOSOMAL RECESSIVE 63; mental retardation, autosomal recessive 63; MRT63
Parent terms: is a autosomal recessive intellectual developmental disorder
Evidence codes: IEA electronic annotation

Associated genes (1):
- Camk2a (calcium/calmodulin-dependent protein kinase II alpha): implicated via orthology, IEA based on CAMK2A (Hsa)
